# acetyltransferase activator activity

Organism: Candidozyma auris
Source: Gene Ontology annotations
Aspect: molecular function
Evidence codes: IEA electronic annotation

Binds to and increases the activity of an acetyltransferase, an enzyme which catalyzes the transfer of an acetyl group to an acceptor molecule.

Genes annotated directly (1):
- B9J08_004818: enables, IEA

Identifier: GO:0010698
Synonyms: acetyltransferase stimulator activity
Parent terms: is a enzyme activator activity
